# positive regulation of hematopoietic stem cell differentiation

Organism: Macaca mulatta
Source: Gene Ontology annotations
Aspect: biological process
Evidence codes: IEA electronic annotation

Any process that activates or increases the frequency, rate or extent of hematopoietic stem cell differentiation.

Genes annotated directly (1):
- FOXC1 (forkhead box C1): involved in, IEA

Identifier: GO:1902038
Synonyms: positive regulation of haematopoietic stem cell differentiation; positive regulation of haemopoietic stem cell differentiation; positive regulation of hemopoietic stem cell differentiation; up regulation of haematopoietic stem cell differentiation; up regulation of haemopoietic stem cell differentiation; up regulation of hematopoietic stem cell differentiation
Parent terms: is a positive regulation of hematopoietic progenitor cell differentiation; is a regulation of hematopoietic stem cell differentiation; is a positive regulation of stem cell differentiation
Regulates: positively regulates hematopoietic stem cell differentiation
